Mayer-Rokitansky-Kuster-Hauser syndrome
Rattus norvegicus, Rat Genome Database disease ontology annotations

A syndrome characterized by aplasia of the uterus and upper part of the vagina in patients with normal secondary sex characteristics and a 46,XX karyotype.

Identifier: DOID:0112177
Synonyms: MRK anomaly; MRKH anomaly; MRKH syndrome; Mullerian Aplasia; MULLERIAN APLASIA/DYSGENESIS; Mullerian duct failure
Parent terms: is a syndrome; is a Congenital Abnormalities; is a 46, XX Disorders of Sex Development
Child terms with annotated genes: Mayer-Rokitansky-Kuster-Hauser syndrome type 1 (2)
Evidence codes: ISO sequence orthology

Genes annotated directly (7):
- Ar (androgen receptor): ISO from ClinVar PMID:10458483
- Chd7 (chromodomain helicase DNA binding protein 7): ISO from ClinVar PMID:25741868
- Dhx37 (DEAH-box helicase 37): ISO from ClinVar PMID:25741868
- Greb1l (GREB1 like retinoic acid receptor coactivator): ISO from ClinVar PMID:25741868
- Nr5a1 (nuclear receptor subfamily 5, group A, member 1): ISO from ClinVar PMID:17656604
- Nsd2 (nuclear receptor binding SET domain protein 2): ISO from ClinVar PMID:25741868
- Srd5a2 (steroid 5 alpha-reductase 2): ISO from ClinVar PMID:10718838

Further genes annotated to more specific terms (1):
- Anapc10 (anaphase promoting complex subunit 10)
